Organism: Homo sapiens
Source: Harmonizome dataset GO Biological Process Annotations 2015
Set type: biological process

Genes (9):
PAX8, WT1, IFNG, PAX2, CITED1, STAT1, HNF1B, BMP4, ADIPOQ

Gene set: negative regulation of metanephros development
Any process that decreases the rate, frequency or extent of metanephros development. Metanephros development is the process whose specific outcome is the progression of the metanephros over time, from its formation to the mature structure. The metanephros is an organ that filters the blood and excretes the end products of body metabolism in the form of urine. (Gene Ontology, GO_0072217)
Link: http://amigo.geneontology.org/amigo/term/GO:0072217
